# uracil DNA N-glycosylase activity

Organism: Macaca mulatta
Source: Gene Ontology annotations
Aspect: molecular function
Evidence codes: IBA biological aspect of ancestor; IEA electronic annotation

Catalysis of the cleavage of the N-C1' glycosidic bond between the damaged DNA base and the deoxyribose sugar, releasing a free base and leaving an apyrimidinic (AP) site. Enzymes with this activity recognize and remove uracil bases in DNA that result from the deamination of cytosine or the misincorporation of dUTP opposite an adenine.

Genes annotated directly (3):
- SMUG1 (single-strand-selective monofunctional uracil-DNA glycosylase 1): enables, IEA
- TDG (thymine DNA glycosylase): enables, IBA; IEA
- UNG (uracil DNA glycosylase): enables, IEA; IBA

Identifier: GO:0004844
Synonyms: uracil-DNA glycosylase activity
Parent terms: is a deaminated base DNA N-glycosylase activity
Child terms with annotated genes: single-strand selective uracil DNA N-glycosylase activity (1); G/U mismatch-specific uracil-DNA glycosylase activity (1)
